Organism: Homo sapiens
Source: miEAA, miRTarBase mature

microRNAs (15):
hsa-miR-125b-5p, hsa-miR-203b-3p, hsa-miR-2116-3p, hsa-miR-335-5p, hsa-miR-3663-5p, hsa-miR-371a-5p, hsa-miR-371b-5p, hsa-miR-372-5p, hsa-miR-373-5p, hsa-miR-4680-5p, hsa-miR-616-5p, hsa-miR-6749-3p, hsa-miR-6843-3p, hsa-miR-6848-3p, hsa-miR-7158-3p

microRNA set: CNGB1
